GO term: lipoamidase activity
Species: Homo sapiens
Database: Gene Ontology annotations
Description: Catalysis of the reaction: H2O + N(6)-[(R)-lipoyl]-L-lysyl-[lipoyl-carrier protein] = (R)-lipoate + L-lysyl-[lipoyl-carrier protein].
Identifier: GO:0061690
Synonyms: lipoyl-X-hydrolase
Parent terms: is a hydrolase activity, acting on carbon-nitrogen (but not peptide) bonds, in linear amides
Aspect: molecular function
Evidence codes: IEA electronic annotation

Genes annotated directly (1):
- SIRT4 (sirtuin 4): enables, IEA
